Organism: Homo sapiens
Source: Probes & Drugs

Targets (6):
- CYP2C19 (cytochrome P450 family 2 subfamily C member 19): biochemical pActivity 5.1
- CYP11B2 (cytochrome P450 family 11 subfamily B member 2): cellular pActivity 5.85
- TSHR (thyroid stimulating hormone receptor): biochemical pActivity 5.1
- CYP19A1 (cytochrome P450 family 19 subfamily A member 1): inhibitor, antagonist; biochemical pActivity 9.3; cellular pActivity 8.74; drug target
- CYP11B1 (cytochrome P450 family 11 subfamily B member 1): cellular pActivity 5.58
- CYP3A4 (cytochrome P450 family 3 subfamily A member 4): biochemical pActivity 5.3

Compound: LETROZOLE
